Gene list: Stabilization of p53
Species: Homo sapiens
Database: Harmonizome dataset Reactome Pathways 2014
Link: http://www.reactome.org/PathwayBrowser/#/R-HSA-69541
Set type: pathway

Genes (52):
ATM, COP1, MDM2, PSMA1, PSMA2, PSMA3, PSMA4, PSMA5, PSMA6, PSMA7, PSMA8, PSMB1, PSMB10, PSMB11, PSMB2, PSMB3, PSMB4, PSMB5, PSMB6, PSMB7, PSMB8, PSMB9, PSMC1, PSMC2, PSMC3,
PSMC4, PSMC5, PSMC6, PSMD1, PSMD10, PSMD11, PSMD12, PSMD13, PSMD14, PSMD2, PSMD3, PSMD4, PSMD5, PSMD6, PSMD7, PSMD8, PSMD9, PSME1, PSME2, PSME3, PSME4, PSMF1, RPS27A, TP53, UBA52,
UBB, UBC
